Ins, Spinal cord
Homo sapiens, singleCellBase

Papers: Characterization of Human iPSC-derived Spinal Motor Neurons by Single-cell RNA Sequencing
Tissue: Spinal cord

Markers, PMID 32380268 (6):
- CALB1 (calbindin 1)
- NKX2-2 (NK2 homeobox 2)
- SIM1 (SIM bHLH transcription factor 1)
- SOX14 (SRY-box transcription factor 14)
- VSX1 (visual system homeobox 1)
- VSX2 (visual system homeobox 2)
